# Acetaldehyde (HMDB00990)

Organism: Homo sapiens
Source: Enrichr library HMDB Metabolites
Set type: enzymes and proteins linked to a metabolite
Resource: http://www.hmdb.ca/downloads

Genes (16):
ADH1A, ADH1B, ADH1C, ADH5, ADH7, AKR1A1, ALDH1A3, ALDH1B1, ALDH2, ALDH3A1, ALDH3A2, ALDH3B1, ALDH3B2, ALDH7A1, ALDH9A1, DERA
